Organism: Homo sapiens
Source: Harmonizome dataset GeneRIF Biological Term Annotations
Set type: biological term
Association: gene-biological term associations from literature-supported statements describing functions of genes
Measurement: association by literature curation

Genes (19):
- CHM (CHM Rab escort protein)
- SLC9A1 (solute carrier family 9 member A1)
- HSPA6 (heat shock protein family A (Hsp70) member 6)
- POLG (DNA polymerase gamma, catalytic subunit)
- TTPA (alpha tocopherol transfer protein)
- RAPGEF3 (Rap guanine nucleotide exchange factor 3)
- LIPE (lipase E, hormone sensitive type)
- PNLIP (pancreatic lipase)
- SNCA (synuclein alpha)
- GRIN2B (glutamate ionotropic receptor NMDA type subunit 2B)
- PNLIPRP2 (pancreatic lipase related protein 2 (gene/pseudogene))
- MDM2 (MDM2 proto-oncogene)
- EIF3A (eukaryotic translation initiation factor 3 subunit A)
- COPS8 (COP9 signalosome subunit 8)
- LIPH (lipase H)
- TP53 (tumor protein p53)
- MGLL (monoglyceride lipase)
- LIPF (lipase F, gastric type)
- HSPA4 (heat shock protein family A (Hsp70) member 4)

Set: lid
